Organism: Gallus gallus
Source: miEAA, GO Annotations indirect mature

microRNAs (2):
gga-miR-199-5p gga-miR-23b-5p

microRNA set: cell junction (GO:0030054)
